# Vitamin A Deficiency

Organism: Homo sapiens
Source: DisGeNET, curated associations
Class: Disease or Syndrome

Associated genes (5):
- RBP4 (retinol binding protein 4): score 0.32; CTD; 1 papers
- PARP1 (poly(ADP-ribose) polymerase 1): score 0.30; CTD; 1 papers
- BMP4 (bone morphogenetic protein 4): score 0.30; CTD; 1 papers
- TGM1 (transglutaminase 1): score 0.30; CTD; 1 papers
- LRAT (lecithin retinol acyltransferase): score 0.30; CTD; 1 papers

UMLS: C0042842
